Gene set: non-canonical NF-kappaB signal transduction
Species: Homo sapiens
Database: Harmonizome dataset GO Biological Process Annotations 2025
Link: http://amigo.geneontology.org/amigo/term/GO:0038061
Set type: biological process
Association: gene-biological process associations from curated gene annotations
Measurement: association by literature curation

Genes (26):
- TLR6 (toll like receptor 6)
- TAB2 (TGF-beta activated kinase 1 (MAP3K7) binding protein 2)
- TNFSF15 (TNF superfamily member 15)
- BIRC3 (baculoviral IAP repeat containing 3)
- CHI3L1 (chitinase 3 like 1)
- BTRC (beta-transducin repeat containing E3 ubiquitin protein ligase)
- TRAF6 (TNF receptor associated factor 6)
- TANK (TRAF family member associated NFKB activator)
- REL (REL proto-oncogene, NF-kB subunit)
- TNFRSF10A (TNF receptor superfamily member 10a)
- TAB3 (TGF-beta activated kinase 1 (MAP3K7) binding protein 3)
- COPS8 (COP9 signalosome subunit 8)
- BIRC2 (baculoviral IAP repeat containing 2)
- NFKBIA (NFKB inhibitor alpha)
- RELB (RELB proto-oncogene, NF-kB subunit)
- TLR3 (toll like receptor 3)
- CHUK (component of inhibitor of nuclear factor kappa B kinase complex)
- ZFP91 (ZFP91 zinc finger protein, atypical E3 ubiquitin ligase)
- TAB1 (TGF-beta activated kinase 1 (MAP3K7) binding protein 1)
- CARD14 (caspase recruitment domain family member 14)
- AMFR (autocrine motility factor receptor)
- RELA (RELA proto-oncogene, NF-kB subunit)
- NFKB1 (nuclear factor kappa B subunit 1)
- CARD10 (caspase recruitment domain family member 10)
- TNFRSF10B (TNF receptor superfamily member 10b)
- MAP3K14 (mitogen-activated protein kinase kinase kinase 14)
